Organism: Homo sapiens
Source: Harmonizome dataset Phosphosite Textmining Biological Term Annotations
Set type: biological term
Association: protein-biological term associations by occurrence of biological term in abstracts of publications describing phosphosite on protein
Measurement: association by text-mining

Genes (75):
- ACACA (acetyl-CoA carboxylase alpha)
- ACD (ACD shelterin complex subunit and telomerase recruitment factor)
- AKT1 (AKT serine/threonine kinase 1)
- ANXA2 (annexin A2)
- APLP1 (amyloid beta precursor like protein 1)
- APLP2 (amyloid beta precursor like protein 2)
- APP (amyloid beta precursor protein)
- AR (androgen receptor)
- ATRIP (ATR interacting protein)
- AURKA (aurora kinase A)
- AURKB (aurora kinase B)
- BAD (BCL2 associated agonist of cell death)
- BARD1 (BRCA1 associated RING domain 1)
- BCL2L1 (BCL2 like 1)
- BIRC5 (baculoviral IAP repeat containing 5)
- BTK (Bruton tyrosine kinase)
- CAD (carbamoyl-phosphate synthetase 2, aspartate transcarbamylase, and dihydroorotase)
- CDC7 (cell division cycle 7)
- CDK1 (cyclin dependent kinase 1)
- CDK2 (cyclin dependent kinase 2)
- CDK7 (cyclin dependent kinase 7)
- CEBPB (CCAAT enhancer binding protein beta)
- CHEK1 (checkpoint kinase 1)
- CRYAB (crystallin alpha B)
- CTNNB1 (catenin beta 1)
- DDI2 (DDI proteasomal shuttling factor 2)
- EGFR (epidermal growth factor receptor)
- EMD (emerin)
- ESPL1 (extra spindle pole bodies like 1, separase)
- EZH2 (enhancer of zeste 2 polycomb repressive complex 2 subunit)
- FOXM1 (forkhead box M1)
- GFAP (glial fibrillary acidic protein)
- H2AX (H2A.X variant histone)
- H3C1 (H3 clustered histone 1)
- HELB (DNA helicase B)
- ITGB1 (integrin subunit beta 1)
- LBR (lamin B receptor)
- LEMD3 (LEM domain containing 3)
- LIG1 (DNA ligase 1)
- LIG3 (DNA ligase 3)
- LMNA (lamin A/C)
- MAX (MYC associated transcriptional regulator X)
- MCM3 (minichromosome maintenance complex component 3)
- MED1 (mediator complex subunit 1)
- NDRG2 (NDRG family member 2)
- NR3C1 (nuclear receptor subfamily 3 group C member 1)
- NUP210 (nucleoporin 210)
- ORC2 (origin recognition complex subunit 2)
- PGR (progesterone receptor)
- PIK3C2A (phosphatidylinositol-4-phosphate 3-kinase catalytic subunit type 2 alpha)
- PIMREG (PICALM interacting mitotic regulator)
- POU1F1 (POU class 1 homeobox 1)
- PRKDC (protein kinase, DNA-activated, catalytic subunit)
- PTHLH (parathyroid hormone like hormone)
- PTPN2 (protein tyrosine phosphatase non-receptor type 2)
- PTTG2 (pituitary tumor-transforming 2)
- RAG2 (recombination activating 2)
- RB1 (RB transcriptional corepressor 1)
- RCHY1 (ring finger and CHY zinc finger domain containing 1)
- RPA2 (replication protein A2)
- RPS6 (ribosomal protein S6)
- RPS6KB1 (ribosomal protein S6 kinase B1)
- SDC4 (syndecan 4)
- SIRT1 (sirtuin 1)
- SOD2 (superoxide dismutase 2)
- SPIN1 (spindlin 1)
- TICRR (TOPBP1 interacting checkpoint and replication regulator)
- TINF2 (TERF1 interacting nuclear factor 2)
- TP53 (tumor protein p53)
- TP73 (tumor protein p73)
- TTK (TTK protein kinase)
- UBTF (upstream binding transcription factor)
- VAV3 (vav guanine nucleotide exchange factor 3)
- WWC1 (WW and C2 domain containing 1)
- YAP1 (Yes1 associated transcriptional regulator)

Set: cycle-dependent
